Set: TG(18:3(9Z,12Z,15Z)/22:5(7Z,10Z,13Z,16Z,19Z)/22:6(4Z,7Z,10Z,13Z,16Z,19Z))
Species: Homo sapiens
Database: Harmonizome dataset HMDB Metabolites of Enzymes
Link: http://www.hmdb.ca/metabolites/HMDB55342
Set type: metabolite
Association: protein-metabolite associations by manual literature curation
Measurement: association by literature curation

Genes (34):
- APOA1 (apolipoprotein A1)
- APOA4 (apolipoprotein A4)
- APOA5 (apolipoprotein A5)
- APOB (apolipoprotein B)
- APOC3 (apolipoprotein C3)
- APOE (apolipoprotein E)
- CD36 (CD36 molecule (CD36 blood group))
- CEL (carboxyl ester lipase)
- CES1 (carboxylesterase 1)
- CETP (cholesteryl ester transfer protein)
- CPT1A (carnitine palmitoyltransferase 1A)
- CPT1B (carnitine palmitoyltransferase 1B)
- CPT2 (carnitine palmitoyltransferase 2)
- DGAT1 (diacylglycerol O-acyltransferase 1)
- DGAT2 (diacylglycerol O-acyltransferase 2)
- LIPA (lipase A, lysosomal acid type)
- LIPC (lipase C, hepatic type)
- LIPE (lipase E, hormone sensitive type)
- LIPF (lipase F, gastric type)
- LIPG (lipase G, endothelial type)
- LPL (lipoprotein lipase)
- MGLL (monoglyceride lipase)
- MOGAT1 (monoacylglycerol O-acyltransferase 1)
- MOGAT2 (monoacylglycerol O-acyltransferase 2)
- MOGAT3 (monoacylglycerol O-acyltransferase 3)
- MTTP (microsomal triglyceride transfer protein)
- P4HB (prolyl 4-hydroxylase subunit beta)
- PLB1 (phospholipase B1)
- PNLIP (pancreatic lipase)
- PNLIPRP1 (pancreatic lipase related protein 1)
- PNLIPRP2 (pancreatic lipase related protein 2 (gene/pseudogene))
- PNPLA3 (patatin like domain 3, 1-acylglycerol-3-phosphate O-acyltransferase)
- PNPLA4 (patatin like domain 4, phospholipase and triacylglycerol lipase)
- SLC27A1 (solute carrier family 27 member 1)
